Organism: Homo sapiens
Source: Gene Ontology annotations
Aspect: cellular component
Evidence codes: IBA biological aspect of ancestor; IDA direct assay; IEA electronic annotation; IPI physical interaction

Genes annotated directly (5):
- TAF1D: part of, IPI PMID:17318177; IEA
- TAF1C: part of, IDA PMID:11250903; IPI PMID:17318177
- TAF1A: part of, IDA PMID:11250903; IPI PMID:17318177; IEA
- TAF1B: part of, IDA PMID:11250903; IPI PMID:17318177; IBA
- TBP (TATA-box binding protein): part of, IDA PMID:11250903; IPI PMID:17318177; IEA

GO term: RNA polymerase transcription factor SL1 complex
A RNA polymerase I-specific transcription factor complex that contains the TATA-box-binding protein (TBP) and at least three TBP-associated factors including proteins known in mammals as TAFI110, TAFI63 and TAFI48.
Identifier: GO:0005668
Synonyms: selectivity factor SL1 complex; TIF-IB
Parent terms: is a RNA polymerase I transcription regulator complex
